Gene list: PMC10686715__F2
Species: Homo sapiens
Database: Harmonizome dataset PFOCR Pathway Figure Associations 2024
Description: Exosomes from different MSCs mediate PCD in myocardial cells after myocardial infarction (Pathway Figure Optical Character Recognition, )
Study: PMC10686715
Link: https://pfocr.wikipathways.org/figures/PMC10686715__F2.html
Set type: pathway
Association: protein-pathway associations extracted from figures in published literature
Measurement: association by literature curation

Genes (8):
MSC, STEAP3, NLRP3, PTEN, BAX, ATG5, TRAF3, MTOR
